# IGF1R human kinase ARCHS4 coexpression

Organism: Homo sapiens
Source: Enrichr library ARCHS4 Kinases Coexp
Set type: genes whose expression correlates most with the named gene across public RNA-seq samples
Resource: http://amp.pharm.mssm.edu/archs4

Genes (299):
GSE1, ARHGAP32, ESRP2, PPM1H, SACK1H, TP53BP1, WDR35, HERC2, HIPK2, CPE, SOX13, DDR1, GOLGA2P7, TDRD1, TNRC6B, TSPYL1, CEMIP2, ARID1A, RCOR2, KDM5B, CAMSAP2, KIAA1217, SIM2, TJP1, BPTF,
ESRP1, HACD3, PLXNA3, ACP4, RERE, EFNB2, THSD4, SEC16A, CGNL1, ASAP2, ZNF664, CECR2, UBR5, KMT5B, GOLGA3, WDFY3, RAI1, ARFGEF3, BMP7, CARMIL1, ZNF532, ZNF649, PLCG1, FCF1P5, LARP1,
TBC1D16, KMT2D, CLASP1, CSNK1E, KDM3B, PODXL, MYEF2, BCAM, WNK2, IRS1, ULK1, AR, TEAD2, NKX3-1, PAWR, TMPRSS2, EP400, DSP, ARHGAP35, GTF2IRD1, PHC1, PLCB4, TEAD1, CDC42BPB, RPS6KB1,
ACP3, SALL4, CHD4, NINL, SPDEF, DLG5, GFRA1, SPTBN1, TULP4, GATAD2B, ELOA, TMEM245, TMEM64, ZMYND8, CHD8, EIF4G3, GTF3C1, AFDN, CACNA1H, AKAP9, HOMER2, CACHD1, SETD5, NONO, TAOK1,
BRD3, SON, TNRC6A, MORF4L2, DAG1, BACE1, JPT2, SLC7A2, ZNF462, NAV2, CMTM4, MAML3, PMEPA1, MGA, PTPRS, BCOR, LRP11, KIAA1549, ANKRD50, FZD7, MLPH, SYT7, PCNX3, DIDO1, TSPYL5,
ZNF827, MEGF8, KLK2, FGFR1, FBN3, NSD1, ZNF609, PTPRF, USF1P1, WWC1, PATJ, FOXA1, ADGRL2, UBR4, RAB3B, SPON2, MPDZ, KIAA0232, PFKFB2, SALL2, RALGAPB, GTF2I, LRP6, CHD6, RABGAP1,
PTPRK, ANKS1A, FLNB, CACNA1B, MARK2, HCFC1, TRGV9, FRAS1, SPTBN2, TMEM33, NCOA3, APPBP2, PRUNE2, PLEKHA6, ACACA, DOP1B, SH3RF1, NUMA1, MTCL2, POU2F1, TANC2, PRRC2B, PTPN3, VPS13A, COL4A5,
MYH10, SDK1, SMAD2, AGO1, YLPM1, SHROOM2, IFT140, CDC42BPA, FAM174B, SULF2, POGZ, USP32, ARID1B, OBSL1, BCAS3, AEBP2, PRR14L, RIMBP2, TRPM8, HUWE1, MTA3, AGAP1, INS, ACVR2B, CDH1,
RAB3D, SIPA1L2, ATP9A, EP300, MIB1, BTBD3, LMTK2, RAI14, ZNF608, QSER1, AGO2, IGSF3, SEMA6A, HLCS, CHD7, TRIM33, KMT2A, GLIS3, OTUD7B, RASAL2, SIPA1L3, VANGL2, SMARCC1, HS6ST1, PBX1,
AMOTL1, ZNF587B, PTPN21, USP22, KRT80, PTPN13, NCOA6, SLC45A3, IGF2BP1, FASN, WNK1, EXTL3, EPHB4, BRIP1, LAMA5, CCDC85C, SHROOM3, EPB41L5, LRRN1, SUN1, MSI2, LGR4, TRRAP, ZNF385B, URB1,
MYO5C, FARP1, GREB1, PTPN14, CACNG4, IGSF9B, KMT2C, SYTL2, ZNF217, DYNC1H1, KDM1A, GRHL2, CBX5, SMARCA1, MAGI1, ZCCHC14, BCL9, CTNND1, AFF1, ADGRL1, SLC39A6, DOCK1, SLC22A23, ABI2, TRIM71,
PLCXD3, RPRD2, CELSR3, LIFR, SPTSSB, CASZ1, GOLGB1, C1orf116, TENM3, CELSR1, NEO1, TRIM37, CELSR2, HECTD4, ZMYM3, BAZ2A, PTK2, CSDE1, PLXNB1, CREBBP, EPN3, CUX1, PRPF8, ANKRD17
